Organism: Mus musculus
Source: Enrichr library MGI Mammalian Phenotype 2017
Set type: genes associated with a phenotype

Genes (17):
Mbd4, Dnah11, Foxh1, Dnaaf2, Foxj1, Mmp21, Ift122, Tctn2, Invs, Pkd2, Pkd1l1, Drc4, Tmem67, Dnah5, Odad2, Dynll1, Cfc1

Gene list: MP:0010808 right-sided stomach
